Organism: Drosophila melanogaster
Source: Alliance of Genome Resources disease annotations
Evidence codes: IEA electronic annotation

Associated genes (2):
- iav (inactive): implicated via orthology, IEA based on TRPV4 (Hsa)
- nan (nanchung): implicated via orthology, IEA based on TRPV4 (Hsa)

Disease: spondylometaphyseal dysplasia Kozlowski type
A spondylometaphyseal dysplasia characterized by vetebral platyspondyly and overfaced pedicles, scoliosis, and mild metaphyseal abnormalities in the pelvis that has material basis in heterozygous mutation in the TRPV4 gene on chromosome 12q24.11.
Identifier: DOID:0111554
Synonyms: dysmorphism arthrogryposis skeletal maturation advanced; Jequier-Kozlowski syndrome; skeletal dysplasia Jequier-Kozlowski type; SMDK; SMD, Kozlowski Type
Parent terms: is a autosomal dominant disease; is a spondylometaphyseal dysplasia
